microRNA set: PDGF
Species: Homo sapiens
Database: miEAA, TransmiR Transcription factors precursor

microRNAs (1):
hsa-mir-221
